# Bloc1s6

Organism: Mus musculus
Source: miEAA, miRTarBase mature

microRNAs (4):
mmu-miR-466q, mmu-miR-741-3p, mmu-miR-3100-5p, mmu-miR-450b-3p
